# Astroglial Progenitor cell:Embryo

Organism: Homo sapiens
Source: Enrichr library CellMarker Augmented 2021
Set type: marker genes of a cell type
Resource: http://biocc.hrbmu.edu.cn/CellMarker/

Genes (94):
PRMT2, SPOCK2, BTN3A3, GIMAP1-GIMAP5, VPS39, ARAP1, SPSB3, TSC22D4, WDTC1, PARP10, GIMAP5, PTGDR, GSTK1, TBC1D17, TAPBPL, MXD4, TSC22D3, ORMDL3, CBX7, TMEM204, GRAP, GZMM, TRANK1, B3GALT4, TRAC,
GIMAP8, PNRC1, SARAF, SELPLG, CNPPD1, RNPEPL1, YPEL5, ZAP70, UBA7, ZER1, ARSA, TBC1D10C, TRBC1, TNFRSF14, USP20, BTN3A1, TNFSF12, MAL, CYTH1, PBXIP1, S1PR4, CD3E, IRF9, STIM1, RASAL3,
ITPKB, INPP5K, ZNF862, GBP2, ABTB1, PHF1, MPPE1, ITM2B, CD7, GIMAP1, GIMAP6, HLA-C, LSP1, CTDSP2, CCM2, CALCOCO1, SUN2, LRP10, APOL3, HLA-E, B2M, PLEKHO2, AKNA, YPEL3, TXNIP,
KLF2, SUSD6, PTPRCAP, TECPR1, CTDSP1, TSPAN32, CD27, GIMAP4, MOB2, GNAI2, HLA-B, GIMAP7, NUCB1, PIK3IP1, HLA-A, NLRP1, ST6GALNAC6, PPM1M, GZMK
